# 9930021J03Rik

Organism: Mus musculus
Source: miEAA, miRTarBase mature

microRNAs (7):
mmu-miR-329-3p mmu-miR-466o-3p mmu-miR-466f-3p mmu-miR-466m-3p mmu-miR-421-3p mmu-miR-362-3p mmu-miR-466i-3p
